# negative regulation of mitochondrial electron transport, NADH to ubiquinone

Organism: Canis lupus familiaris
Source: Gene Ontology annotations
Aspect: biological process
Evidence codes: IEA electronic annotation

Any process that stops, prevents or reduces the frequency, rate or extent of mitochondrial electron transport, NADH to ubiquinone.

Genes annotated directly (1):
- COXFA4L2 (cytochrome c oxidase hypoxia associated subunit FA4L2): involved in, IEA

Identifier: GO:1902957
Synonyms: down regulation of mitochondrial electron transport, NADH to ubiquinone; down regulation of oxidative phosphorylation, NADH to ubiquinone; down-regulation of mitochondrial electron transport, NADH to ubiquinone; down-regulation of oxidative phosphorylation, NADH to ubiquinone; downregulation of mitochondrial electron transport, NADH to ubiquinone; downregulation of oxidative phosphorylation, NADH to ubiquinone
Parent terms: is a regulation of mitochondrial electron transport, NADH to ubiquinone; is a negative regulation of mitochondrial ATP synthesis coupled electron transport
Regulates: negatively regulates mitochondrial electron transport, NADH to ubiquinone
